# mu-type opioid receptor binding

Organism: Sus scrofa
Source: Gene Ontology annotations
Aspect: molecular function
Evidence codes: IBA biological aspect of ancestor

Binding to a mu-type opioid receptor.

Genes annotated directly (1):
- GNAO1 (G protein subunit alpha o1): enables, IBA

Identifier: GO:0031852
Parent terms: is a opioid receptor binding
